Transcription factor: ZNF732 (zinc finger protein 732)
Species: Homo sapiens
Database: ChEA3 tissue library, endocrine glands
Content: genes co-expressed with the factor in samples of this tissue

Co-expressed genes (300):
RP11-82H13.2, NPM1P25, NPM1P39, OTC, NPFF, FTH1P20, LUZP4, FAM162B, MLLT3, PRAME, SIRT7, RP11-29O13.1, ELAVL3, AC136612.1, CT45A6, ARG1, TSPO2, RP11-428F18.2, SEMG2, RP11-76H14.2, CCRL2, MTCYBP22, TRIM10, MEIKIN, RP11-47F1.1,
RP11-700F16.2, COPS8P2, CD46P1, RAD17P1, RP11-363H12.1, BTNL2, CIBAR1P1, TRBV5-1, RP11-42O15.2, EPB42, GS1-542M4.3, PDCL2, CA8, RHAG, CR1L, CLIC4P1, CTC-756D1.1, VN1R48P, HIGD1AP16, SPTA1, ZCWPW1, HNRNPA1P41, FTLP15, ABCC13, SLC25A38P1,
GPHA2, GYPB, SMIM45, DMRTB1, COL19A1, H2AC1, RPL12P30, AC004019.10, NOL4, DPEP3, ERICH3, SLC17A4, H3C4, RP13-492C18.2, FAM133A, SERPINI1, CTD-2313D3.1, DNAAF6, CRIP3, RP11-147K6.1, BPGM, RP11-350E12.5, ELOBP1, AC005086.1, RP11-290O12.1,
IBA57, USP15, EEF1A1P27, SMIM5, TAT, FRG1FP, PTGES3P3, TMCC2, EFCAB8, GPR22, PHOSPHO1, H1-12P, HBM, GYPA, SDCBPP3, IPO8P1, CASP14, AC019129.1, RP11-791G16.2, SLC22A4, ESX1, TPM4P1, KLHL34, ABCG2, LYL1,
CT47A12, RP11-64D22.1, PAX4, LINC03040, AC007040.11, RP11-347H15.5, RPLP0P7, GRIN2B, TMCO5B, TCP11L2, DYDC2, NKPD1, HMBS, CCDC174, SOHLH2, RPL7P24, TRIM23, UBBP5, GRAP2, RPS6KA6, CDH8, RP11-257K9.8, PIM1, DPCD, NFE2,
RP11-462B18.1, RP11-270C12.3, RP1-102E24.1, GIP, SUSD5, ST6GALNAC1, NLRP7, RP11-1018J11.1, DPM2, ZNF746, RP1-99E18.2, ICAM4, NDUFB4P11, SLC8A2, AHSP, AL031664.1, AIRE, CCDC13, ACTG1P21, CCNYL2, RNF19A, IQCF1, HOXB5, DDX4, ERMAP,
RP11-134E15.2, SOX6, OR8B5P, VAV1, MYOG, CCDC38, ASAH2, ACSL6, GSKIP, AC074121.4, FBXO47, RSPH9, IL40, SDE2, HOXB13, ZNF560, KSR2, HMGN1P14, RP11-402J6.3, EEF1A1P31, FAM182B, MOSPD1, CISD2, CCDC66, RP11-218E15.1,
RP11-43P5.1, ZNF98, SLC4A1, ZNF23, CAGE1, VWCE, FLACC1, ZNF876P, CYP2C19, USP6, RPL30P4, GPR146, CYP1A2, GABARAPL2, NPRL3, GAB1, RP11-55K22.2, ERICH1, SLC25A48, ACTBP1, RNF122, MAEL, SACK1E, IL5RA, SULT1C5P,
CCNDBP1, CCR6, AL513412.1, ENOX1, RRP15, ACHE, DYNC1LI1, HTATSF1P1, RP11-364B6.2, ARL4AP1, ANKRD9, TCEAL6, RP11-254A17.1, FECH, TRAPPC6B, TNRC18P3, HERC2P9, TMIE, MAP2K3, TUBBP6, GYPE, H2AZP3, RP3-507I15.1, CEP250, CD300E,
ZNF578, TMEM131L, ZNRD2, VCF2, RPGRIP1, CNKSR2, HBQ1, SEPSECS, RP11-548H18.2, SMIM1, CNGB1, ZNF80, CTD-3092A11.1, TMEM200B, ELOA2, GID8, ARL11, ESRRB, DCUN1D1, SORBS1, PLD5, MOB1B, ARK2C, DPPA3, PLA2G7,
RP11-36C20.1, IL12B, RBM20, CLDN15, RPS3AP25, RPL13AP25, GATA1, F2RL2, RP3-468K18.7, TTBK1, CYP4X1, DNAJC28, RPSAP53, MIGA1, MPP1, PPIAP31, OSBP2, RP11-571F15.2, SFT2D3, TCL1B, UPK1B, MOGAT3, RP3-499B10.3, GPR85, STK31,
NKD2, SLC6A20, LYPD4, RP11-111M22.2, SERPINB5, ATP6V1B1, ARL4A, FGF18, NEURL1, CELF4, CHST5, RBFOX3, CASP10, OR4A14P, INTS6L, SINHCAFP3, SYNE4, UBTFL11, GPC2, RAB3IL1, PRORY, FPGT-TNNI3K, PIM2, SLC3A1, CTD-2062F14.2
